microRNA set: GO0016887 atpase activity
Species: Homo sapiens
Database: miEAA, miRWalk GO mature

microRNAs (126):
- hsa-let-7a-5p
- hsa-let-7b-5p
- hsa-let-7c-5p
- hsa-let-7e-5p
- hsa-let-7f-5p
- hsa-miR-1-3p
- hsa-miR-100-5p
- hsa-miR-101-3p
- hsa-miR-103a-3p
- hsa-miR-106b-5p
- hsa-miR-10a-5p
- hsa-miR-10b-5p
- hsa-miR-1226-3p
- hsa-miR-1227-3p
- hsa-miR-1229-3p
- hsa-miR-124-3p
- hsa-miR-125a-5p
- hsa-miR-125b-5p
- hsa-miR-1260b
- hsa-miR-128-3p
- hsa-miR-1296-5p
- hsa-miR-1301-3p
- hsa-miR-130b-5p
- hsa-miR-134-5p
- hsa-miR-146b-5p
- hsa-miR-148b-3p
- hsa-miR-149-5p
- hsa-miR-151a-3p
- hsa-miR-151a-5p
- hsa-miR-155-5p
- hsa-miR-15a-5p
- hsa-miR-16-5p
- hsa-miR-17-3p
- hsa-miR-17-5p
- hsa-miR-181a-5p
- hsa-miR-182-5p
- hsa-miR-183-5p
- hsa-miR-185-5p
- hsa-miR-186-5p
- hsa-miR-188-5p
- hsa-miR-18a-3p
- hsa-miR-18a-5p
- hsa-miR-1914-5p
- hsa-miR-192-5p
- hsa-miR-193b-3p
- hsa-miR-196a-5p
- hsa-miR-196b-5p
- hsa-miR-197-3p
- hsa-miR-19a-3p
- hsa-miR-19b-1-5p
- hsa-miR-19b-3p
- hsa-miR-203a-3p
- hsa-miR-204-5p
- hsa-miR-20a-5p
- hsa-miR-21-5p
- hsa-miR-214-3p
- hsa-miR-215-5p
- hsa-miR-219a-5p
- hsa-miR-221-3p
- hsa-miR-222-3p
- hsa-miR-23a-3p
- hsa-miR-23b-3p
- hsa-miR-24-3p
- hsa-miR-25-3p
- hsa-miR-26a-5p
- hsa-miR-26b-5p
- hsa-miR-27a-3p
- hsa-miR-27b-3p
- hsa-miR-296-3p
- hsa-miR-30a-5p
- hsa-miR-30b-5p
- hsa-miR-30c-5p
- hsa-miR-30d-5p
- hsa-miR-30e-5p
- hsa-miR-31-5p
- hsa-miR-3181
- hsa-miR-32-5p
- hsa-miR-320a-3p
- hsa-miR-320b
- hsa-miR-324-3p
- hsa-miR-324-5p
- hsa-miR-326
- hsa-miR-331-3p
- hsa-miR-335-5p
- hsa-miR-339-3p
- hsa-miR-339-5p
- hsa-miR-33a-5p
- hsa-miR-33b-5p
- hsa-miR-340-5p
- hsa-miR-342-5p
- hsa-miR-345-5p
- hsa-miR-361-3p
- hsa-miR-361-5p
- hsa-miR-375-3p
- hsa-miR-378a-3p
- hsa-miR-3943
- hsa-miR-421
- hsa-miR-423-3p
- hsa-miR-423-5p
- hsa-miR-424-5p
- hsa-miR-425-5p
- hsa-miR-484
- hsa-miR-501-5p
- hsa-miR-505-5p
- hsa-miR-532-3p
- hsa-miR-615-3p
- hsa-miR-629-3p
- hsa-miR-642a-5p
- hsa-miR-652-3p
- hsa-miR-7-5p
- hsa-miR-744-5p
- hsa-miR-758-3p
- hsa-miR-760
- hsa-miR-877-3p
- hsa-miR-877-5p
- hsa-miR-9-5p
- hsa-miR-92a-3p
- hsa-miR-92b-3p
- hsa-miR-93-3p
- hsa-miR-93-5p
- hsa-miR-935
- hsa-miR-941
- hsa-miR-96-5p
- hsa-miR-98-5p
- hsa-miR-99a-5p
- hsa-miR-99b-5p
